Organism: Homo sapiens
Source: DSigDB
Evidence: text mining of abstracts

Genes named with it (3):
- CYREN (cell cycle regulator of NHEJ): PMID 23320070, 21273811, 22920685, 23955558, 22790646
- GCK (glucokinase): PMID 23549294, 23290347, 22782618, 21537858, 21592233, 20800036
- HBB (hemoglobin subunit beta): PMID 20356618, 21575966, 24669558, 22342512, 20808060, 24492988

Compound: HOLMIUM
